# thiamine diphosphokinase activity

Organism: Saccharomyces cerevisiae S288C
Source: Gene Ontology annotations
Aspect: molecular function
Evidence codes: IBA biological aspect of ancestor; IDA direct assay; IEA electronic annotation; IMP mutant phenotype; RCA reviewed computational analysis

Catalysis of the reaction: ATP + thiamine = AMP + thiamine diphosphate.

Genes annotated directly (1):
- THI80 (thiamine diphosphokinase): enables, IDA PMID:18652651; IDA PMID:8394343; IMP PMID:8394343; IEA; 2 more

Identifier: GO:0004788
Synonyms: thiamin diphosphokinase activity; thiamin pyrophosphokinase activity; thiamine pyrophosphokinase activity
Parent terms: is a diphosphotransferase activity
